hand-foot-genital syndrome
Homo sapiens, Alliance of Genome Resources disease annotations

A syndrome characterized by distal limb defects (short thumbs and first toes, clinodactyly of the fifth fingers, delayed ossification of the wrist and ankle bones), urogenital defects and that has material basis in heterozygous mutation in the HOXA13 gene on chromosome 7p15.

Identifier: DOID:0060739
Synonyms: hand-foot-uterus syndrome; HFG; HFGS; HFG syndrome; HFU; HFU syndrome
Parent terms: is a autosomal dominant disease; is a syndrome; is a Congenital Foot Deformities; is a Urogenital Abnormalities; is a Congenital Hand Deformities; is a Multiple Abnormalities
Evidence codes: IAGP association of genotype and phenotype; IEA electronic annotation

Associated genes (1):
- HOXA13 (homeobox A13): implicated, IAGP PMID:9020844; IAGP | implicated via orthology, IEA based on Hoxa13 (Mmu)
